# Weaver Williams syndrome

Organism: Homo sapiens
Source: Enrichr library Rare Diseases AutoRIF ARCHS4 Predictions
Set type: genes associated with a disease
Resource: https://amp.pharm.mssm.edu/geneshot/

Genes (200):
SSH2, PLD1, LYST, RANBP2, ARL5A, CEP152, ERBIN, USP24, PTAR1, CYB5R4, NOPCHAP1, MCM10, NFAT5, YTHDC2, PANK3, TMEM154, RP11-225N10.3, NUFIP2, OGT, DDHD1, C4BPB, NKTR, MBD5, MCM6, HAPSTR1,
APAF1, BIRC6, MACF1, JMJD1C, ITPR2, SMG1P1, UTRN, CCDC14, USP33, BPIFC, KIAA1328, FUBP1, SERPINB13, RICTOR, ALPK1, SCAF11, FAM241A, MED13, ZBED6, AADACL2, MBNL3, PIKFYVE, KNTC1, CHD1, UBXN7,
CEP350, WNK1, UBR5, GPATCH2L, BLOC1S6, MPHOSPH9, SORL1, DSG1, LRRK2, SMCHD1, CYP4F3, RLIM, ATM, ALG10B, NIPBL, SHPRH, C5, WRN, KRT77, BTAF1, CFLAR, TPR, BCLAF1, CNOT1, KMT2C,
ATG2B, FRYL, PPIP5K2, MTAP, ZKSCAN8, LBR, POLA1, KIF14, NUP205, TAF1, RMND5A, TMEM45A, SMARCAD1, ATAD5, SLC22A25, TTF2, ZMYM4, TIMELESS, TIGD1, HP1BP3, ZNF37A, SRSF10, DGKH, ZNF670-ZNF695, MDM4,
VPS13A, CKAP5, TMEM212, ANGPTL1, CNTNAP3B, SMAD4, SMG1, MMS22L, B4GALNT2, WDFY3, MIPOL1, ARID1B, SMG1P3, ATP9B, DOCK11, TAOK1, RORA, CCDC18, HEATR1, LRPPRC, HERC1, NR2C2, PRPF40A, VPS13B, EDEM3,
BDP1, DST, SOS2, FANCI, CTDSPL2, NHLRC2, SF3B1, CLN5, SPG11, LNPEP, ABCA6, VPS13C, SNX13, PHIP, CPLANE1, MKLN1, ELF2, UBN2, DCP2, HELZ, MGA, UBR4, RBM15, LCE1E, N4BP2L2,
ASPM, CHML, ZNF621, HNRNPU, CEP192, ZNF207, USP34, MDN1, TNPO1, CCDC125, TMEM182, RPAP2, DDX17, PCNX1, NIN, GJA1, COP1, DMXL1, AHCTF1, TASOR, PRKDC, ARG1, HELB, PCM1, RIF1,
ZBTB37, BRWD3, SMC4, BOD1L1, U2SURP, XRCC2, FSIP2, RNF169, GAN, ZC3H11A, USP15, MYCBP2, DICER1, TOPBP1, PDS5A, MLLT10, ATAD2B, ARHGAP11B, AP000769.1, FRK, DNAJC10, INTU, BLTP1, TET2, TCERG1
